GO term: tubulin binding
Species: Homo sapiens
Database: Gene Ontology annotations
Description: Binding to monomeric or multimeric forms of tubulin, including microtubules.
Identifier: GO:0015631
Parent terms: is a cytoskeletal protein binding
Child terms with annotated genes: microtubule binding (287); alpha-tubulin binding (46); gamma-tubulin binding (30); beta-tubulin binding (44)
Aspect: molecular function
Further genes annotated only to more specific terms: 324
Evidence codes: EXP inferred from experiment; IBA biological aspect of ancestor; IDA direct assay; IEA electronic annotation; IMP mutant phenotype; IPI physical interaction; ISS sequence or structural similarity; NAS non-traceable author statement; TAS traceable author statement

Genes annotated directly (50):
- LRRK2 (leucine rich repeat kinase 2): enables, IDA PMID:21159966
- ALDOA (aldolase, fructose-bisphosphate A): enables, TAS PMID:17329259
- DYRK1A (dual specificity tyrosine phosphorylation regulated kinase 1A): enables, IPI with TUBA4A PMID:24327345
- NLRP5 (NLR family pyrin domain containing 5): enables, IPI with TUBB3 PMID:24374158
- TTLL4 (tubulin tyrosine ligase like 4): enables, IBA; IEA; ISS PMID:21074048
- DAG1 (dystroglycan 1): enables, IDA PMID:18341635
- STMN1 (stathmin 1): enables, IDA PMID:10675326; IMP PMID:12860982; IBA
- UNC5C (unc-5 netrin receptor C): enables, IPI with TUBB3 PMID:28483977; IEA
- PRKN (parkin RBR E3 ubiquitin protein ligase): enables, IPI with TUBB PMID:21753002; IPI with TUBA1B PMID:21753002
- HDGF (heparin binding growth factor): enables, IDA PMID:26845719
- AGBL4 (AGBL carboxypeptidase 4): enables, ISS; IBA; IEA
- NEFL (neurofilament light chain): enables, IDA PMID:26016807
- TPR (translocated promoter region, nuclear basket protein): enables, IDA PMID:20133940
- GJA1 (gap junction protein alpha 1): enables, IDA PMID:22558917
- KIF14 (kinesin family member 14): enables, ISS; IEA
- MAP1S (microtubule associated protein 1S): enables, IDA PMID:15528209; IEA
- NCALD (neurocalcin delta): enables, IDA PMID:11964161; IBA
- KATNIP (katanin interacting protein): enables, IDA PMID:26714646
- PRUNE1 (prune exopolyphosphatase 1): enables, IDA PMID:28334956
- NUMA1 (nuclear mitotic apparatus protein 1): enables, IDA PMID:11956313
- HDGFL3 (HDGF like 3): enables, ISS; IEA
- MAP7D3 (MAP7 domain containing 3): enables, IDA PMID:22142902
- CPAP (centrosome assembly and centriole elongation protein): enables, IDA PMID:15047868; IBA
- BIRC5 (baculoviral IAP repeat containing 5): enables, IDA PMID:9859993
- RITA1 (RBPJ interacting and tubulin associated 1): enables, IDA PMID:21102556; IEA; IBA
- TPPP2 (tubulin polymerization promoting protein family member 2): enables, IDA PMID:17105200; IEA; IBA
- PPP1R42 (protein phosphatase 1 regulatory subunit 42): enables, ISS
- TPPP3 (tubulin polymerization promoting protein family member 3): enables, IDA PMID:17105200; IEA; IBA
- TPPP (tubulin polymerization promoting protein): enables, IDA PMID:17105200; IEA; ISS; IBA
- PRNP (prion protein (Kanno blood group)): enables, IDA PMID:16004966
- BCCIP (BRCA2 and CDKN1A interacting protein): enables, IDA PMID:28394342
- AGBL5 (AGBL carboxypeptidase 5): enables, ISS; IBA
- PHF6 (PHD finger protein 6): enables, IPI with TUBA1C PMID:22720776
- TTLL6 (tubulin tyrosine ligase like 6): enables, ISS; IBA; IEA
- EML1 (EMAP like 1): enables, IDA PMID:24706829
- RPS3 (ribosomal protein S3): enables, IDA PMID:23131551
- AGTPBP1 (ATP/GTP binding carboxypeptidase 1): enables, ISS; IBA
- PADI6 (peptidyl arginine deiminase 6): enables, ISS; IEA
- MAP1A (microtubule associated protein 1A): enables, ISS (occurs in forebrain); IEA
- EML2 (EMAP like 2): enables, IDA PMID:24706829
- IFT81 (intraflagellar transport 81): enables, IDA PMID:23990561; IEA; IBA
- CLIP1 (CAP-Gly domain containing linker protein 1): enables, IDA PMID:17889670
- RABGAP1 (RAB GTPase activating protein 1): enables, TAS PMID:10202141
- CDK5RAP2 (CDK5 regulatory subunit associated protein 2): enables, IPI with TUBG1 PMID:17959831
- ATF5 (activating transcription factor 5): enables, IDA PMID:26213385
- BRCA1 (BRCA1 DNA repair associated): enables, NAS PMID:12214252
- DCTN1 (dynactin subunit 1): enables, IDA PMID:23874158
- AGBL1 (AGBL carboxypeptidase 1): enables, ISS; IBA
- CEP135 (centrosomal protein 135): enables, IDA PMID:27477386
- SNCA (synuclein alpha): enables, EXP (has input TUBA1B; has input TUBB) PMID:27628239

Genes annotated directly: enables, IBA (15):
- AGBL2 (AGBL carboxypeptidase 2)
- AGBL3 (AGBL carboxypeptidase 3)
- DLEC1 (DLEC1 cilia and flagella associated protein)
- STMN2 (stathmin 2)
- STMN3 (stathmin 3)
- STMN4 (stathmin 4)
- STMND1 (stathmin domain containing 1)
- TBCA (tubulin folding cofactor A)
- TTLL1 (TTL family tubulin polyglutamylase complex subunit L1)
- TTLL11 (tubulin tyrosine ligase like 11)
- TTLL13 (tubulin tyrosine ligase like 13)
- TTLL2 (tubulin tyrosine ligase like 2)
- TTLL5 (tubulin tyrosine ligase like 5)
- TTLL7 (tubulin tyrosine ligase like 7)
- TTLL9 (tubulin tyrosine ligase like 9)

Genes annotated directly: enables, IEA (9):
CACYBP, CKAP5, CLASP1, FYN, MAP2, MAP4, MAPT, STRBP, TBCC
